Organism: Homo sapiens
Source: Enrichr library Rare Diseases AutoRIF Gene Lists
Set type: genes associated with a disease
Resource: https://amp.pharm.mssm.edu/geneshot/

Genes (69):
ABCA1 ABCG1 ABCG5 AMT ANGPTL3 ANGPTL4 APOA1 APOA5 APOB APOBEC1 APOC2 APOC3 APOE C5 CD1A CD1B CD1C CD1D CD36 CETP CFTR CGA CIC CYP3A4 CYP3A5
F2 FAS FGG FH FURIN G6PD GLA GPIHBP1 HFE HLA-B HLCS HP HPRT1 IDS KARS1 LAPTM4A LCAT LDLR LDLRAP1 LIPG LMAN1 LMF1 LPL MARCO MARS1
MCFD2 MOK MTTP NOTO NPC1L1 PCSK9 PLP1 PNPLA3 POLE RIOX2 SAR1B SEC23A SEC23B SERPINA1 SIL1 SPG11 TG TTPA VPS13A

Gene list: Hypobetalipoproteinemia familial
